# serine-type exopeptidase activity

Organism: Rattus norvegicus
Source: Gene Ontology annotations
Aspect: molecular function
Evidence codes: IEA electronic annotation

Catalysis of the hydrolysis of a peptide bond not more than three residues from the N- or C-terminus of a polypeptide chain by a catalytic mechanism that involves a catalytic triad consisting of a serine nucleophile that is activated by a proton relay involving an acidic residue (e.g. aspartate or glutamate) and a basic residue (usually histidine).

Genes annotated directly: enables, IEA (4):
Dpp7 Hpn Prcp Prss16

Further genes annotated to more specific terms (8):
Ace Dpp4 Ctsa F11 Scpep1 Tpp2 Cpvl Tpp1

Identifier: GO:0070008
Parent terms: is a serine-type peptidase activity; is a exopeptidase activity
Child terms with annotated genes: serine-type carboxypeptidase activity (4); tripeptidyl-peptidase activity (4); serine-type aminopeptidase activity (1)
